Treacher Collins syndrome
Rattus norvegicus, Alliance of Genome Resources disease annotations

A syndrome that is characterized by bilateral and symmetric downslanting palpebral fissures, malar hypoplasia, micrognathia, and external ear abnormalities.

Identifier: DOID:2908
Synonyms: Franceschetti syndrome; Mandibulofacial Dysostosis (MFD1); MFD1; TCS
Parent terms: is a autosomal dominant disease; is a syndrome; is a Mandibulofacial Dysostosis
Child terms with annotated genes: Treacher Collins syndrome 1 (1); Treacher Collins syndrome 2 (2); Treacher Collins syndrome 3 (1); Treacher Collins syndrome 4 (1)
Evidence codes: IEA electronic annotation

Associated genes (5):
- Eftud2 (elongation factor Tu GTP binding domain containing 2): implicated via orthology, IEA based on eftud2 (Dre)
- Polr1b (RNA polymerase I subunit B): implicated via orthology, IEA based on polr1b (Dre)
- Polr1c (RNA polymerase I and III subunit C): implicated via orthology, IEA based on polr1c (Dre)
- Polr1d (RNA polymerase I and III subunit D): implicated via orthology, IEA based on polr1d (Dre)
- Tcof1 (treacle ribosome biogenesis factor 1): implicated via orthology, IEA based on TCOF1 (Hsa), Tcof1 (Mmu)
